Organism: Homo sapiens
Source: ChEA3 tissue library, lymphatic
Content: genes co-expressed with the factor in samples of this tissue

Co-expressed genes (300):
JCHAIN TXNDC11 IGKV3-15 IGHV1-18 IGHV3-22 MAN1A1 RP11-417P24.1 IGHV1-3 AC016717.1 RP11-272G22.1 SOX5 CCR2 IGHV4-61 IGHV3-23 CRYBA4 IGHJ5 CH17-262H11.1 IGHV3-33 OR8Q1P IGHV3-74 IGHV4-59 ELL2 LTF IGHVII-22-1 IGHV3-30
CPEB4 IGHM SLCO2B1 IGHV3-13 CH17-60O17.5 CTSC IGHV3-43 IGHV3-48 OR2A13P ZBTB7B FER1L4 IGHV3-11 BHLHA15 IGHG2 TNC NBPF10 POU2AF3 CLPTM1L MAN2B1 AC121251.1 CSNK1A1P1 IGHG3 IGHV4-28 SLC15A2 IGHV7-81
IGHV3-73 TMEM37 IGHV1-46 ATP6V0A1 FCGR2C NPR3 IGHV3-66 AC233755.1 VCAM1 ACADVL IGHV4-39 VN1R96P IGKC RP11-453O22.1 SELENOP AC141272.1 CD163L1 TAS1R1 MCOLN1 LTO1P1 RAB20 CDH11 FGD4 MAFB IGHV3-25
CSF1R MYORG ISM1 LRP1 IGHG1 IGHV3-72 LL0YNC03-29C1.1 IGHV4-55 RP11-1166P10.8 SLFN11 ADRA2A C2 DIS3L2P1 IGHV3-64 GALNT3 CD302 CMAHP IGLV3-25 TOMM20P3 SRP68 LOXL3 IGHV1-69-2 CLIC5 SLC5A9 RP11-132M7.2
APOL6 FGL2 IGLV2-8 IGLL5 IGHV3-75 CNTN3 PDGFRA CYP46A1 CTSD AF196972.3 MTCO3P17 ATXN1 MR1 RPL7P21 RBMS3 IGHV3-49 RP11-411G7.2 C1QB RP11-97N10.1 FAM20A MS4A6A PDXK OLFML2A RARRES1 IGKV2-28
SEL1L MTARC1 DNM1P33 CXCL12 B9D1 IGLV3-21 ETV2 HS6ST1 CTAGE4 MRPS12 RP4-725K1.1 PCDH20 IGKV3D-15 NHS OR8A1 IGHV3-21 RRAGD RP11-572H4.1 IGHV3-62 IGHG4 RP11-844P9.4 ZNF641 C1S OLFML2B UBA5
PHACTR3 RP11-191A15.4 SLIT2 FCHO2 SFMBT2 XXBAC-BPGBPG34I8.1 TRIM51EP TSHZ3 BCRP9 PICALM IGHV1-58 IGLV1-47 SNX33 C2CD2 PREB EHBP1L1 EXOC3L2 INTS5 IGKV1-22 GAPDHP52 NRG2 CLCN5 A2M IGKV2-29 ELL
PRR5L VASN FAM222A RP11-757F18.3 CRYBB1 SUPV3L1 RP11-759A9.2 ROR2 FASTKD4 CHST2 SEPTIN4 SLAMF7 C19orf44 GPR34 GNPTAB LRRC4 JDP2 YWHAZP3 PTPRU LDLRAD2 NOTCH3 IGLV1-44 CCDC39 IGHA1 ENPEP
RP11-434D2.11 RCOR3 IGHV3-20 KLHL21 COL6A3 CMKLR1 COXFA4L2 GOLPH3 JPH4 SFT2D3 OR52M2P ABHD5 SIK2 MRO EPHB3 GMPPA MS4A4A RP11-40C6.2 CTD-2293H3.3 TSKU MTCO1P27 TMED5 PPARA IGHV4-4 ACACB
CYP4V2 COL14A1 OR52P2P HGF IGKV4-1 AC119403.1 IGLC3 FAM110B TNS3 BNIP3P36 INAVA CP SEC16A FTH1P20 BORCS6 HMX2 EP400P1 DENND1A CPT1A DUXAP1 PLXDC2 CXCL6 ENOSF1 EFHD1 LIPA
CFLAR TMEM63C GAA SLC40A1 KATNBL1P5 OR4G11P SLC7A8 ARHGEF10L TRMU CD72 OR4F2P CD68 F8 ECHDC3 LAX1 IGKV3-7 CD163 RP11-438F14.10 RP11-129G17.2 MS4A7 XXBAC-BPG170G13.31 KCND3 SUSD2 IGLC2 NAT8B
GABRR2 OR6S1 CTNND2 CCL24 ACSL1 UGT1A5 RP11-29H23.7 FAT3 CTB-56J15.1 AL354822.1 EFCAB10 PLXNB2 RP11-463M16.5 RP11-807H22.6 SLC46A1 IGKV2-30 IGHV3-53 FTH1P3 IGKV1-13 VNN3P TNFAIP2 VDR RP11-524C21.1 RXRA NWD2

Transcription factor: XBP1 (X-box binding protein 1)
